Organism: Homo sapiens
Source: ChEA3 tissue library, upper GI
Content: genes co-expressed with the factor in samples of this tissue

Co-expressed genes (300):
NRIP3, MVB12A, RP11-757C15.4, KRT8P51, MSX2, NOL8, ATAD2B, RPUSD2, ENPP7P10, PIP4P2, ACOX3, TMEM213, GAS1, IL17B, COL24A1, RP11-558O12.1, RP11-613F7.1, HSPA1A, PSTK, FAN1, EFNB3, PGAM1P5, PTMAP8, RP11-261C10.7, ZNF449,
FTH1P3, RP11-112N19.2, FOS, ABCG5, RP11-161H23.8, ZNF559-ZNF177, PNPLA1, IL17RD, ATF2, MDGA1, CMB9-22P13.1, SOST, AC105402.3, DIP2B, CNGA3, OR2A9P, RP11-95P9.1, GPC4, PRR5-ARHGAP8, GATAD2B, CYP27C1, METTL15, FBXO5, RP11-615I16.1, METTL6,
IER5, WHAMMP2, SNX7, RADIL, TMEM160, GDF6, THSD7A, SRGAP2D, ANKRD36BP1, PGGT1B, COLGALT2, ZNF214, PPP1R8, FRMD8P1, PHF21A, TECPR1, SCFD1, UBE2M, ELOCP33, ARID2, INTS9, STAT4, CDK20, NECTIN3, CPHL1P,
CBX4, SLC9A7P1, AP000866.1, SNIP1, EMC10, PEG3, THUMPD3, AC013399.3, GFM2, DDX31, IGDCC3, PRX, CA5BP1, RP11-159H22.1, ESD, ZFHX4, RPP21, FAM133CP, RP11-428G5.7, PSORS1C1, DUSP6, NPAP1P2, HYPK, CRTC1, MYLIP,
ZKSCAN8, TWIST2, RP11-599B13.6, HSPE1, SLC2A9, FTH1P10, ANKDD1B, POLR3E, MSANTD2, AC013429.5, RPL21P8, H2BW2, KDM1B, CCDC163, CHD1, ERLIN1, PMS2P3, RPL32P34, RP3-423B22.5, CHST3, RP13-198D9.4, ROR1, GPCPD1, RPS4XP8, EPHA4,
AC010240.2, MCRS1, FGF1, TSPYL2, SLC33A2, ZNF865, SFMBT2, SMYD3, ISY1, AC110926.4, DNTTIP1, CARM1LP, TIMCC, TAF7, GFPT1, SOCS6, RP11-477G18.1, CYCS, RP11-483K5.2, NUP160, RRP36, RPS2P52, RPL9P18, CTB-50L17.10, AC090154.1,
GABRA1, CASP14, SRPRB, RP11-377D9.1, CLMN, PHF23, MAGOH, MLKL, YBEY, KIF3C, SIK1, DUSP19, ZNF207, CTD-2369P2.12, C10orf71, RTL5, PCDHGC3, HOXC4, RP11-632C17__A.1, FAM133B, SULT4A1, SGCB, CELP, PABPC1P7, RP11-390M11.1,
SS18L1, DNAJC19P1, RP11-820I16.2, CNNM3, ZNF354A, AC073069.2, CHORDC2P, DCAKD, ARID1A, ADAMTS16, ZNF100, PABPC1P8, TBCCD1, ANKRD39, RP11-1281K21.1, MOCS2, CMTM8, EID3, NDST3, CD55, ZFAND6, PAPOLB, PPEF1, RPL13AP6, RP11-241F15.7,
DDX20, SUV39H2, KRABD3, OTUD1, COA5, RAB3GAP2, TRDMT1, CTDSPL, TSACC, SPMIP8, HMBOX1, ZBTB6, CYP3A4, TFG, AC005086.2, ZNF300, MARK2P4, KNOP1P4, HOXB2, ANKRD23, RPL21P75, EPS15P1, CASTOR1, C12orf76, TSPAN18,
COPS2, TLL2, CITED2, TRIM33, CDH11, GPRASP2, RPSAP61, H3P16, NUDT11, ZPR1P1, SNRNP35, XYLB, RP11-195F19.5, HPCA, FEZ2, PA2G4P2, RP11-574F21.3, CCDC50, ZNF711, NVL, HSPA1B, PRSS35, H2BC19P, GPRASP3, CISD1,
DHX40, LRRC3, CALN1, TNRC6C, MLXIPL, FAM221B, RP3-393E18.1, DEPDC5, GPANK1, USP42, RP11-12A20.6, RSBN1, GTF2H2B, UNKL, ERMN, RP11-67P15.1, FREM1, LRRN2, MMS19, AP4E1, RP11-57C13.5, BMP1, FGF22, TASOR2, NLRP1,
FUT4, IL11, DNAJC25-GNG10, NOVA1, CCDC61, UFM1, VWA5B1, NRDE2, RP11-434D12.1, HMGB1P21, ZNF90P1, PES1P2, POGK, RP11-62E14.2, BBS2, SERTAD3, ING4, ATP1B2, RPL21P132, SEC24A, BUD13, TCEA1P2, RUNDC1, AKR7L, GPS2P2

Transcription factor: ZNF618 (zinc finger protein 618)
